Organism: Homo sapiens
Source: miEAA, GO Annotations indirect mature

microRNAs (36):
- hsa-miR-122-5p
- hsa-miR-124-3p
- hsa-miR-125a-3p
- hsa-miR-151a-5p
- hsa-miR-1827
- hsa-miR-186-5p
- hsa-miR-302b-5p
- hsa-miR-302d-5p
- hsa-miR-378a-5p
- hsa-miR-3929
- hsa-miR-3934-5p
- hsa-miR-4421
- hsa-miR-4478
- hsa-miR-4649-3p
- hsa-miR-4668-3p
- hsa-miR-4691-3p
- hsa-miR-4722-5p
- hsa-miR-4768-3p
- hsa-miR-485-5p
- hsa-miR-548c-3p
- hsa-miR-5699-3p
- hsa-miR-640
- hsa-miR-665
- hsa-miR-6746-5p
- hsa-miR-6771-5p
- hsa-miR-6787-3p
- hsa-miR-6790-3p
- hsa-miR-6808-5p
- hsa-miR-6821-3p
- hsa-miR-6884-5p
- hsa-miR-6893-5p
- hsa-miR-7160-5p
- hsa-miR-764
- hsa-miR-7977
- hsa-miR-92b-3p
- hsa-miR-940

microRNA set: peptide:proton symporter activity (GO:0015333)
